Organism: Homo sapiens
Source: ChEA3 tissue library, circulatory
Content: genes co-expressed with the factor in samples of this tissue

Co-expressed genes (300):
GHR, AL136097.1, KCNB1, KYNU, RP11-484L7.2, TMC2, ADGRG2, RP11-124L9.2, ITIH5, AKR1B15, RGMA, NPAP1, GLUL, LHFPL5, LINC02898, ASPA, HELB, PTGER3, FAR2P2, RP11-153M7.3, XKR4, SORCS1, EPPIN, REV3L, BCL2,
RP11-226E21.4, ACSBG1, BMS1P1, UNC80, IKZF3, DDHD1, ZNF37BP, POU5F2, OLA1P3, C4BPB, ACSM2A, CYB5R4, TRAPPC3L, ASB4, ANKRD20A19P, PDE6A, GLB1L3, KCNJ13, CCDC125, KLF8, IGFL4, GPR155, DELEC1, ALPK1, NXNL2,
B4GALNT2, KLRD1, NIBAN3, RP11-848G14.5, GADL1, RP11-9J18.1, ZC3H11D, CTD-2311M21.2, GOLGA2P5, FGF13, ATP10B, SLC1A3, GRK3, TPH2, TTC34, ZNF37A, MTRFR, TIGD1, ZNF445, APOL6, RPAP2, KCNV1, SPATA6, CCDC30, RP11-203I2.2,
FMN1, SERPINA10, VNN3P, HOOK3, RBMS3, MTARC1, SHPRH, AC008072.1, TEX35, AVPR1A, AQP7, PCDHA4, POLR2J2, SPATA6L, ZNF562, ADCY2, PRRG4, AGO3, ZDHHC15, ATXN3, COL28A1, PARP15, ANKLE1, PHC3, CCDC148,
ZEB2, CFAP69, ZNF154, IGF2, STK3, AC092881.1, CTD-2554C21.2, SBSPON, GOLGA2P11, NPIPB4, ACSM2B, RP11-455G16.1, GALR1, KCNE1, RP11-308D16.2, BMS1P17, AL023806.1, DYNAP, BLOC1S6, ANKRD36BP2, ZNF233, CAPS2, TMEM236, ZNF347, SYNE2,
ZNF439, DLEU1, ABO, CYP46A1, ZNF708, RLIMP1, ABHD12B, AC124914.3, SPDYE5, HLA-L, AP002962.1, SLC5A12, FAM241A, L2HGDH, SCART1, SULT1C5P, CD38, RBMS1, SPDYE16, TMPRSS4, PGBD2, OR11A1, DIP2C-AS1, ARID1B, STK33,
AC073333.1, OPRM1, ERVW-1, EYS, CYB5R5, APOL4, NUDT16L2P, SHISA9, AP3B2, CARINH, GPR18, RP11-231N9.1, NOPCHAP1, RP11-157K17.5, CLMN, EFCAB6, GNAL, MKLN1, ADH4, INO80D, ATXN7, CLSTN2, TEX9, SMG1, ZNF506,
UTS2B, ZBTB20, N4BP2L2, MUC20, CCDC122, KCTD9P1, ZBTB44, CLN5, SPDYE1, RP11-386I23.1, TLDC2, SLC19A3, CYSLTR1, SLC27A5, TMEM45A, CLEC4E, EBF1, RP11-749H20.3, ZPBP2, GATM, PFN1P2, FAM47E, SELENOP, GAS7, IGF1,
NIPBL, IL16, LRRTM2, ACSS3, TAS2R30, P2RY14, CFL1P1, KDM7A, INTS6, TAS2R64P, MAK, KMT2C, XRCC2, PTEN, HTN1, SPDYE10, ZNF670-ZNF695, CD302, RPL17P19, RP11-646I6.3, NEDD4, CDKL5, ZBTB25, HIPK3, CDR1,
TC2N, RP11-1023L17.1, MPV17L, SPRY1, CA5B, RP11-453N18.1, ZBTB37, C12orf76, CD163, ASB14, KIAA2012, NPIPB5, ZNF529, EFCAB5, USF3, OPHN1, KRABD5, SCAF11, WDFY2, MTATP6P11, CC2D2B, RP11-358D17.1, SSBP2, CFLAR, KPNA5,
ODF2L, LILRB5, RP11-307A17.2, CSTPP1, CD180, DCLK1, MAF, SLC71A3P, B3GAT1, CCDC171, KIAA0825, FTO, NFX1, ZNF440, TPTEP1, SLED1, RASEF, IGFL2, DGCR5, TSPYL6, MBD5, NPIPB9, SPARCL1, ADGRL3, SLC30A2,
ZNF480, CTD-2265D6.2, MTND5P5, NEURL1B, SIGLEC10, EFCAB13, NEGR1, CREB5, PRDM5, CATSPER2, WHAMMP3, PPP5D1P, VMP1, ZSCAN30, MIPOL1, GABPB2, ABCC9, ARHGAP15, ADAM32, CCL21, APOLD1, LASP1NB, HLA-DQA1, RP11-188C12.2, PMP2

Transcription factor: TSHZ2 (teashirt zinc finger homeobox 2)
